Organism: Caenorhabditis elegans
Source: Gene Ontology annotations
Aspect: biological process
Evidence codes: IBA biological aspect of ancestor; ISS sequence or structural similarity

Genes annotated directly (3):
- elpc-1 (Elongator complex protein 1): involved in, IBA
- dph-3 (DPH-type MB domain-containing protein;Diphthamide biosynthesis protein 3): involved in, ISS
- elpc-3 (Elongator complex protein 3): involved in, IBA

GO term: tRNA wobble base 5-methoxycarbonylmethyl-2-thiouridinylation
The process whereby a wobble base uridine residue in a tRNA is modified to 5-methoxycarbonylmethyl-2-thiouridine.
Identifier: GO:0002926
Synonyms: mcm5 modification; mcm5s2U34 biosynthesis; tRNA wobble base 5-methoxycarbonylmethyl-2-thiouridine biosynthesis
Parent terms: is a tRNA wobble uridine modification
